Organism: Homo sapiens
Source: Enrichr library Rare Diseases AutoRIF ARCHS4 Predictions
Set type: genes associated with a disease
Resource: https://amp.pharm.mssm.edu/geneshot/

Genes (200):
MPRIP ARHGAP35 RP5-1187M17.10 HIPK2 ADAM11 PNMA8B TOM1L2 VAMP2 KCNT1 SNPH PACS2 KIF1B MACF1 HECTD4 RAB6B CLSTN3 DLGAP1 TPPP SEPTIN3 MTURN GNAO1 SKI ADGRB2 SLC17A7 RAB3A
GDI1 CLIP3 ADCY1 ADD1 SMG1 SLC8A2 SYT11 CAMK2B HERC1 SYT1 CHD3 SLC12A5 ACAP3 CADM3 DLG4 HTT MAPK8IP2 ARHGAP33 DNM1 PAFAH1B1 MEGF8 RIMS3 KIAA0513 THRA CAMK2A
KIF1A KIF5A SBF1 PPP2R2C ARHGAP21 ADGRL1 PIP5K1C YWHAG KALRN FAM168A SLC1A2 UNC5A PKD1P1 SPTBN4 GALNT17 PRRC2B DDX17 NDRG2 DAB2IP NUMA1 CPLX2 CHD5 GRIN1 FAM131B SYP
MPPED1 KCNJ9 UNC13A EP300 IDS PSD KCNC1 APBB1 SPTBN2 AGAP2 EPB41L1 SRCIN1 ABCA2 LONRF2 FAIM2 WNK2 SRRM2 CLASP2 NAPB CREBBP DOCK3 TMOD2 NDRG4 SNAP25 SYN1
FBXL16 B3GAT1 AK5 MAPK8IP3 ATP2B3 LMTK3 SMARCC2 CALM3 SPTBN1 MAP2 MADD RBFOX1 SRCAP PHYHIP APBA1 KCNA2 NISCH DIRAS1 NYAP1 RPH3A PDZD4 RP11-958N24.1 SCAMP5 ATP1A3 TRRAP
VPS13D PRR12 SLC22A17 PTPRS PRRT2 ZBTB18 CELF3 NPTXR CHRM1 PKD1 ATN1 RERE PPP3R1 KIF3C PACSIN1 KMT2D MAP4 RUSC2 TNK2 LYNX1 STX1B CIC YLPM1 SULT4A1 FAM163B
MAPT ASPNAT NCDN SPTAN1 CLASP1 MICAL3 SLC6A17 NPIPA1 PPFIA4 WNK1 ATP2B2 CTIF GABBR1 NCS1 MAP1A TMEM151B KMT2A RAI1 NCAM1 MCF2L AGAP1 DYNC1H1 SYNGR1 PI4KA ARHGEF4
ADAM22 GAS7 ARPP21 MYCBP2 CELSR2 ANK2 DYNLL2 ZC3H7B BRSK1 DLG2 BSN MAP3K10 DNAJC6 NRXN2 SYN2 SEPTIN5 SYNGAP1 MAPK8IP1 APLP1 MTCL2 HPCAL4 ATP9A KLC2 NFASC SNAP91

Set: Kleefstra syndrome
